Organism: Homo sapiens
Source: ChEA3 tissue library, hematopoietic
Content: genes co-expressed with the factor in samples of this tissue

Co-expressed genes (300):
PIGR MOGAT3 GGT6 UGT2A1 NPFFR1 RPLP0P2 DRAXIN ZNF382 ZNF843 YWHAQP5 FER1L4 SLC35A3 SH2D3A SSTR2 PLPP2 ACBD7 CHST6 CCBE1 SLC29A4 PSMD10P2 ADAM29 TCF23 AC073065.3 SLC28A2 TSPAN10
MAST1 Z97634.3 HAP1 MAS1 AC016712.1 TACC2 PDE4C C3orf70 CTD-2206N4.4 ZNF19 CA5A POPDC1 MKRN9P MRI1 FLJ42102 GTF2IRD1 USHBP1 CPT1C RPL21P75 SULT2A1 CCDC27 C2orf92 DFFB LGI1 CX3CL1
ZNF969P CCDC40 A1BG SLC16A10 GBP6 CCDC198 ASB18 MYH7B RP11-473P24.2 XKR4 SLC7A14 ACOXL CYP17A1 GTF2IRD2 BMPR1A DACT3 KCTD19 GS1-115M3.4 PRKN SAMD5 LLNLF-187D8.1 HERC2P8 TMEM213 AC110926.4 ATP6V0E1P4
RP5-961K14.2 CTRC RIMS2 STMND1 PCDHB1 RPL21P33 CYP4F8 IQANK1 SCN3B SVOP LRRC49 HERC2P5 ARHGEF4 CCDC38 ONECUT3 HMGB1P39 TYRO3 VSTM4 PCDHGA8 ZNF221 TTC16 DENND2A TMEM130 SYP GLB1L3
SYNPO2L ZNF774 RP1-296G17.3 GHR TLCD2 CA6 GCNT4 PGBD5 SPINK9 STRA6 MAPT MARVELD3 PROSER3 CA14 APOC1P1 OTUD7B KSR2 CHRNB4 PLA2G4C NOS2P3 SCN2B CTC-543D15.1 RERG RP11-382D8.5 TRMT10B
TFAP4 RP13-585F24.1 RBFOX3 HAMP RP13-198D9.4 LRRC74B EEF1A1P9 MTFMT RBM22P2 RPS3AP5 RP1-34L19.1 AC009967.3 RP11-169L17.3 IL17RD ZNF483 TINAGL1 TNIP3 TMC7 SCIN TNNT2 TSLIG3C RPL21P119 FUT2 CFAP74 KIR3DX1
ITIH5 TIPE3 CTD-2616J11.15 FBXO27 RAB42 UGT1A1 TERB1 RP11-15G8.1 IGSF1 PRELP SEC14L6 ANXA13 MOBP SLC24A2 CA13 LEP RPL21P39 RPS3AP26 DNAH7 AC008132.13 MAGEA10 DOCK8-AS1 DNAL1 RP11-267J23.1 RP11-16F15.2
NRXN3 TTYH1 SCRG1 EEF1A1P11 PLA2G4D HCN1 RP11-347C12.3 MPV17L RPL15P3 KCNJ5 RP13-130D24.1 HES2 RP11-286N22.8 SIM2 MIOX FER1L5 ANKRD29 RP11-597G23.1 PKD1L2 FAM161A LCTL FBXW10 EYS AGBL4 ZIK1P1
PROM2 CFAP221 GALR1 TNNI1 CLCN2 BSND RIPPLY3 SLC1A6 MYCBPAP LASP1NB GALNT16 SPATA6L PCDHA10 GPLD1 FFAR4 ZNF713 PCDHA9 GJC1 CAMK2B FITM2 CATSPERG CIBAR1P2 RP11-613M5.2 ABCB5 RPS3AP6
PRELID3A PLXNA3 HRH1 CHST5 ZNF527 PCDHB2 ADRB3 CEACAM19 BNIP3P28 LRRC37A5P CCDC8 TRAV21 TTLL9 RAPGEF4 NOS1 DUXAP5 DENND2C RFTN2 GALNT9 C9orf85 DDX25 MIR9-1HG PRSS27 HSPA2 ALDH8A1
HCAR1 NANOG ITGA1 AKR1D1 NLRP8 DMC1 NDE1P2 MAPK13 KIF19 TRAJ44 CPAMD8 SLC30A2 UGT8 HSD17B13 FLT3LG PTGIS AARD MACROD2 PRR19 GRK7 WNT9B FRG2 ZNF716 HTR1D PRR27
SLC25A16 RP11-151F5.2 TINCR FBXL8 PCDHA5 MCMDC2 KCNK3 ANKRD62 SPATA17 TRPV3 EEF1A1P19 PSPN CCR4 PLCD3 KCNH6 ZNF556 SHISA9 RP11-44D5.1 ZDHHC8BP FBXO48 LUZP2 ATP6V0D2 COL27A1 RP11-617J18.1 SLC51A

Transcription factor: FOXI3 (forkhead box I3)
